cortical endoplasmic reticulum
Caenorhabditis elegans, Gene Ontology annotations

A cortical network of highly dynamic tubules that are juxtaposed to the plasma membrane and undergo ring closure and tubule-branching movements.

Identifier: GO:0032541
Synonyms: cortical ER
Parent terms: is a endoplasmic reticulum tubular network; part of cell cortex
Aspect: cellular component
Evidence codes: IDA direct assay

Genes annotated directly (1):
- yop-1 (Receptor expression-enhancing protein): located in, IDA PMID:17591921
